microRNA set: GO0005248 voltage gated sodium channel activity
Species: Mus musculus
Database: miEAA, miRWalk GO mature

microRNAs (19):
mmu-miR-17-5p, mmu-miR-425-5p, mmu-miR-451a, mmu-miR-324-3p, mmu-miR-15a-5p, mmu-miR-301b-3p, mmu-miR-24-3p, mmu-let-7b-5p, mmu-miR-34b-5p, mmu-miR-149-5p, mmu-miR-181a-5p, mmu-miR-30e-5p, mmu-miR-340-5p, mmu-miR-7b-5p, mmu-miR-9-5p, mmu-miR-26a-5p, mmu-miR-297a-5p, mmu-miR-223-3p, mmu-miR-541-5p
